Papillorenal syndrome
Homo sapiens, Enrichr library Rare Diseases AutoRIF ARCHS4 Predictions

Set type: genes associated with a disease
Resource: https://amp.pharm.mssm.edu/geneshot/

Genes (200):
OR6R2P, PHC1P1, FBN3, SINHCAF, AFDN, TTL, SKA2, GART, PPAT, RP11-329N22.2, TRIM71, GPR143, LRRK1, ACVR2B, NSD1, LAPTM4B, EFCAB7, ZSCAN10, TKTL1, BCLAF1, MT1H, EAF1, ZNF695, MDN1, CLDN6,
TUBB, SEMA6A, ADGRL2, CDK2, HSP90AB1, SLC7A3, FEM1A, SOX13, CRIPTO, CTNNB1, IGF2BP3, MAPK6, CKAP5, QSER1, NR6A1, ZNF493, RP11-93I21.2, SNX25, PPWD1, SEPHS1, GEMIN5, GPC4, CSNK2A1, NPM1, USP44,
FANCD2, IDH1, PLEKHA8, SLC25A13, FUBP1, TRIM28, MYH10, CDC25A, LDHB, IGF2BP1, CIT, EIF4EBP2, DNMT3B, IBA57, TIMELESS, HMGB3, G3BP1, PRKDC, ORC1, IQGAP3, SUPT16H, BUB1B, VAT1, SETD5, TBC1D16,
NUP107, FZD5, ARHGAP19, TLE1, PODXL, TARS1, USP22, PMEL, AHCY, SALL2, SMARCC1, SH3PXD2B, ILF3, XPO1, ATF6, VRTN, MDK, BCAT1, OCA2, LIN28B, VSIG10, TICRR, DHX33, CCNG1, CSE1L,
ZFP42, LIN28A, HNRNPA1, SPAG5, SLC16A1, KDM1A, DHX15, RCOR2, LRP6, RANBP2, DNMT3A, SMARCD1, DDB1, HHLA1, TERF1, NONO, DPPA4, ZIC2, LARP1, HNRNPA2B1, CRACD, NASP, JPT2, CHD4, CHML,
PRPF40A, NOLC1, TEAD2, AP002962.1, CDC6, LMNB1, SLC24A5, FAM120B, ARK2C, IQCK, FRAS1, L1TD1, MLANA, DCP2, CBX5, TRIM24, MSH2, FXR1, NAV2, LRRN1, SSRP1, NUP205, VCL, IPO5, INCENP,
TET1, CD24, XRCC5, KDM5B, ARHGEF10, WWC2, POU5F1, PRDM14, CECR2, COG8, PTPN13, HSD17B4, CTNND1, TGIF1, ASAP1, TFAP2C, CYP2S1, HSPD1, TMTC3, CBX2, GCM1, CCNJ, MITF, HS6ST3, TOMM70,
WDHD1, BRWD1, HOXB9, PARP1, PAICS, FZD7, VDAC1P8, JARID2, CFAP251, KIAA1549L, MCM4, NLN, HNRNPU, TYRP1, MCM3, RCC2, AASS, ZNF462, AGO1, ATXN3, ARID3B, GMPS, CTPS2, OR7E7P, PHC1
